Organism: Candida parapsilosis CDC317
Source: Gene Ontology annotations
Aspect: molecular function
Evidence codes: IEA electronic annotation

Genes annotated directly (1):
- CPAR2_403640 (uncharacterized protein): enables, IEA

GO term: L-asparagine transmembrane transporter activity
Enables the transfer of L-asparagine from one side of a membrane to the other. L-asparagine is the L-enantiomer of alpha-aminosuccinamic acid.
Identifier: GO:0015182
Parent terms: is a neutral L-amino acid transmembrane transporter activity; is a L-amino acid transmembrane transporter activity
